Compound: ENNIATIN B
Species: Homo sapiens
Database: Probes & Drugs

Targets (9):
- RORC (RAR related orphan receptor C): biochemical pActivity 4.58
- NPSR1 (neuropeptide S receptor 1): biochemical pActivity 5.0
- MAPK1 (mitogen-activated protein kinase 1): biochemical pActivity 4.4
- ATM (ATM serine/threonine kinase): biochemical pActivity 4.5
- KMT2A (lysine methyltransferase 2A): biochemical pActivity 5.55
- MEN1 (menin 1): biochemical pActivity 5.55
- HTT (huntingtin): biochemical pActivity 5.4
- MAPT (microtubule associated protein tau): biochemical pActivity 4.4
- FTL (ferritin light chain): biochemical pActivity 4.45
